Organism: Homo sapiens
Source: miEAA, NPInter mature

microRNAs (20):
- hsa-miR-1271-5p
- hsa-miR-148b-3p
- hsa-miR-149-3p
- hsa-miR-155-3p
- hsa-miR-199a-3p
- hsa-miR-199b-3p
- hsa-miR-204-5p
- hsa-miR-211-5p
- hsa-miR-30b-3p
- hsa-miR-3121-3p
- hsa-miR-3169
- hsa-miR-3184-3p
- hsa-miR-3681-3p
- hsa-miR-377-3p
- hsa-miR-4277
- hsa-miR-4287
- hsa-miR-4288
- hsa-miR-632
- hsa-miR-92a-1-5p
- hsa-miR-96-3p

microRNA set: PRPF3
